Organism: Homo sapiens
Source: Harmonizome dataset HuGE Navigator Gene-Phenotype Associations
Set type: phenotype
Association: gene-phenotype associations by automated GWAS curation
Measurement: genetic association by text-mining

Genes (7):
IL6 IFNG TNF SOD2 IL10 APOE TGFB1

Gene list: Shock, Cardiogenic
